Organism: Mus musculus
Source: MSigDB 2026.2.Mm, Mammalian Phenotype Ontology

Members (265):
Fads2, AU040320, Fam170a, Spata20, Znrf4, Clip1, Ube2b, Ak7, Spem2, Gnrhr, Cib4, Garin4, Prm2, Ube2j1, Slc35g3, Spag11a, Adgrg2, Garin3, Tex50, Agbl5, Rsph1, Teshl, Kpna6, Dnaaf3, Axdnd1,
Pfn4, Smap2, Gsk3a, Pms2, Cep72, Gpx4, Tmc7, Ccdc183, Mkrn2, Garin5a, Tbc1d20, Mfsd14a, Ccdc87, Cfap43, Fhl5, Dnah17, Ccdc62, Rsph6a, Tssk3, Wfs1, Rxrb, Ica1l, Ppp1cc, Prss50, Fam209,
Kcng4, Ncoa2, Ct55, Gorasp2, Spmap2, Ssmem1, Tmf1, Styxl1, Galntl5, Dpcd, Spag4, Tex38, Trim41, Cylc1, Fabp9, Poc1b, Dcaf8, Ccdc63, Golga3, Cd59b, M1ap, Zdhhc19, Tbpl1, Cnot7, Cadm1,
Tex46, Ccdc28a, Iqcg, Ggnbp1, Cfap69, Bmi1, Zfp628, Gba2, Spag17, Fsip1, Golga2, Drc7, Lcn8, Aurkc, Elovl2, Sec23ip, Ccdc188, Mfsd6l, Mycbpap, Cfap91, Kcnj6, Pick1, Lrrc46, Arl2bp, Wipf3,
Tex51, Adgb, Galnt3, Fbxo24, Cntln, Parp11, Actrt3, Cox7b2, Tdrp, Cfap157, Katnb1, Nectin2, Gpx5, Rimklb, Fyn, Prnd, Arrdc5, Meig1, Garin1a, Hipk4, Sox30, H1f7, Spast, Agpat3, Cfap119,
Bscl2, Dpy19l2, Ido1, Pfn3, Gopc, Oca2, Henmt1, Baz1a, Sgms1, Ccdc42, Ncoa5, Brwd1, Zfy2, Pafah1b1, Spata3, Ehd1, Garin1b, Egr4, Iqcn, Orai1, Tnp1, Spata46, Septin12, Izumo3, Iqch,
Qki, Hook1, Cetn1, Tnp2, Actl7a, Tmem203, Adad2, Tsks, Pmfbp1, Agfg1, Brdt, Kpna2, Ccdc146, Jam3, Ccdc38, Cul4a, Hmga2, Csnk2a2, Rnf133, Actl9, Ccdc159, Nup210l, Prss55, Spaca1, Tysnd1,
Kpna4, Brd7, Dnah2, Cfap65, Sirt1, Sun3, Gmcl1, Cmtm4, Dynlt2a1, Rimbp3, Kmt2e, Camk4, Ccer1, Drc1, Ccdc178, Aspm, Iftap, Cdc14a, Actrt1, Tent5c, Best1, Nf1, Cyp19a1, Taf4b, Lrguk,
Cfap53, Ccdc181, Xpo4, Npc1, Cdk16, Spesp1, Garin2, Pcsk4, Ccdc157, Zpbp, Ggnbp2, Actl7b, Cep70, Spem1, Zfp42, Ing2, Lztfl1, Morn2, Pla2g3, Wdr62, Ankrd31, Ahr, Ttll1, Pdcl2, Osbp2,
Tssk6, Rapgef6, Dcaf17, Spata16, Cep78, Prss21, Prss54, Garin5b, 1700052I22Rik, Acrbp, Vps13b, Cstf2t, Vps54, Katnal2, Spatc1l, Dlec1, Mtmr14, Hadh, Akap9, Rfx2, Slc9a8, Pithd1, Kdm3a, Setx, Styx,
Sun5, Tent5d, Tdrd5, Spata6, Ccin, Arsa, Fshr, Spag6l, Cep131, Sypl1, Ccdc136, Ssh2, Capza3, Neurl1a, Dcun1d1

Set: MP_ABNORMAL_SPERM_HEAD_MORPHOLOGY
any structural anomaly of the head segment of the sperm cell which contains the nucleus with densely coiled chromatin fibers, and is surrounded anteriorly by the acrosome which contains enzymes used for penetrating the female egg
Exact source: MP:0009230
